Organism: Homo sapiens
Source: miEAA, miRPathDB GO Molecular function mature

microRNAs (9):
hsa-miR-101-3p, hsa-miR-130a-3p, hsa-miR-135b-5p, hsa-miR-196b-5p, hsa-miR-199a-5p, hsa-miR-27a-3p, hsa-miR-376c-3p, hsa-miR-4638-3p, hsa-miR-4699-3p

microRNA set: transmembrane receptor protein serine/threonine kinase activity
